Disease: Anti-nuclear factor positive
Species: Homo sapiens
Database: DisGeNET, all sources
UMLS: C0151480
Class: Laboratory or Test Result

Score 0.1 to 0.3 (35):
FAS, FASLG, C1QA, C1R, CASP10, CD247, CTLA4, DNASE1, ENG, FCGR2A, FCGR2B, IL2RA, IL2RB, IL12A, IL12RB1, IRAK1, IRF5, MMP2, POU2AF1, PRKCD, PTPN2, SLC20A2, SPIB, SPP1, STAT4,
SLC7A7, TNFSF15, RASGRP1, TREX1, NLRP1, TNPO3, PTPN22, POMP, MMEL1, ANKRD55
